Organism: Drosophila melanogaster
Source: FlyEnrichr library Anatomy GeneRIF
Set type: genes linked to the term through PubMed papers that mention both

Genes (21):
Acam, chinmo, dpp, Dscam1, EcR, ETHR, exex, IKKepsilon, par-1, pros, Rx, Sema1a, seq, shep, spn-F, Taf10, Taf10b, tau, tll, trio, wg

Set: pupal nervous system
